Hepatocyte, Liver
Homo sapiens, CellMarker 2.0

Cell Ontology: CL:0000182
Papers: Simultaneous expression of type I procollagen mRNA and albumin in cirrhotic human liver. Journal of clinical laboratory analysis 1992 (PMID 1432359) | Parathyroid hormone-related peptide is expressed and rapidly inducible in human liver cell cultures that have a bile duct phenotype. Journal of hepatology 1995 (PMID 7499787) | Culture and characterization of human hepatocytes obtained after graft reduction for liver transplantation: a reliable source of cells for a bioartificial liver. Artificial organs 2004 (PMID 15209862) | Liver biopsies from human females contain male hepatocytes in the absence of transplantation. Laboratory investigation; a journal of technical methods and pathology 2004 (PMID 15502859) | Diminution of toxic copper accumulation in toxic milk mice modeling Wilson disease by embryonic hepatocyte intrasplenic transplantation. World journal of gastroenterology 2005 (PMID 15968722) | All-In-One: Advanced preparation of Human Parenchymal and Non-Parenchymal Liver Cells. PloS one 2015 (PMID 26407160) | Transplantation of human adipose stem cell-derived hepatocyte-like cells with restricted localization to liver using acellular amniotic membrane. Stem cell research & therapy 2015 (PMID 26541667) | A liver-on-a-chip platform with bioprinted hepatic spheroids. Biofabrication 2016 (PMID 26756674)
Tissue: Liver
Condition: normal

Marker genes (36):
- A2M (alpha-2-macroglobulin): experiment (PMID 32735824)
- ABCC2 (ATP binding cassette subfamily C member 2): reported as MRP2; experiment (PMID 26756674)
- AFP (alpha fetoprotein): experiment (PMID 15968722, 27909741, 32735824)
- ALB (albumin): experiment (PMID 15209862, 26838674, 27909741, 29990377, 31896581, 32473193, 32695267, 32735824, 33662621); review (PMID 33342564)
- Albumin: experiment (PMID 1432359, 26407160, 26541667, 7499787)
- APOA2 (apolipoprotein A2): experiment (PMID 31896581)
- ARG1 (arginase 1): experiment (PMID 26969740)
- ASGR1 (asialoglycoprotein receptor 1): reported as ASGPR1; experiment (PMID 34724826); review (PMID 33342564)
- AXIN2 (axin 2): review (PMID 31493546)
- CAM 5.2: experiment (PMID 15502859)
- CEBPA (CCAAT enhancer binding protein alpha): experiment (PMID 27909741)
- CK18: experiment (PMID 27909741, 7499787)
- CPS1 (carbamoyl-phosphate synthase 1): experiment (PMID 27150549)
- CYP2C9 (cytochrome P450 family 2 subfamily C member 9): single-cell sequencing (PMID 28614297)
- CYP3A4 (cytochrome P450 family 3 subfamily A member 4): experiment (PMID 26838674)
- Cytokeratin-18: experiment (PMID 26756674, 29527264)
- DUOX2 (dual oxidase 2): experiment (PMID 32735824)
- FGB (fibrinogen beta chain): experiment (PMID 32735824)
- FOXA1 (forkhead box A1): experiment (PMID 32735824)
- GATA4 (GATA binding protein 4): experiment (PMID 32735824)
- GATA6 (GATA binding protein 6): experiment (PMID 32735824)
- HAVCR1 (hepatitis A virus cellular receptor 1): experiment (PMID 32735824)
- HNF4A (hepatocyte nuclear factor 4 alpha): experiment (PMID 32735824)
- Keratin-18: experiment (PMID 26969740)
- Keratin-8: experiment (PMID 26969740)
- KRT8 (keratin 8): reported as CK8; experiment (PMID 7499787)
- LGR5 (leucine rich repeat containing G protein-coupled receptor 5): review (PMID 31493546)
- MME (membrane metalloendopeptidase): reported as CALLA; experiment (PMID 7499787)
- PROM1 (prominin 1): review (PMID 31493546)
- SERPINA1 (serpin family A member 1): reported as AAT; experiment (PMID 32735824, 33662621)
- SLC17A5 (solute carrier family 17 member 5): reported as AST; experiment (PMID 32610095)
- TAT (tyrosine aminotransferase): experiment (PMID 27909741)
- TF (transferrin): review (PMID 31493546)
- TGM2 (transglutaminase 2): experiment (PMID 32735824)
- TJP1 (tight junction protein 1): reported as ZO-1; experiment (PMID 26756674)
- TTR (transthyretin): experiment (PMID 32473193, 32735824)
